# 17-hydroxyprogesterone 21-hydroxylase activity

Organism: Mus musculus
Source: Gene Ontology annotations
Aspect: molecular function
Evidence codes: IDA direct assay; IEA electronic annotation; IGI genetic interaction; ISO sequence orthology; ISS sequence or structural similarity

Catalysis of the reaction: 17alpha-hydroxyprogesterone + O2 + reduced [NADPH--hemoprotein reductase] = 11-deoxycortisol + H+ + H2O + oxidized [NADPH--hemoprotein reductase].

Genes annotated directly (1):
- Cyp21a1 (cytochrome P450, family 21, subfamily a, polypeptide 1): enables, IGI with UniProtKB:P08686 (part of cortisol biosynthetic process) PMID:10602386; IDA (occurs in endoplasmic reticulum membrane) PMID:10671188; IDA (part of cortisol biosynthetic process) PMID:7925109; ISS; 2 more

Identifier: GO:0103069
Parent terms: is a steroid 21-monooxygenase activity
